Transcription factor: PHF1 (PHD finger protein 1)
Species: Homo sapiens
Database: ChEA3 tissue library, colon
Content: genes co-expressed with the factor in samples of this tissue

Co-expressed genes (300):
RGL2, CRTC2, EML3, PRR14, TYK2, FAM193B, DENND4B, PBX2, VAMP2, GABBR1, TNK2, FBRS, HDAC7, AKAP17A, OTUD5, USP20, RXRB, KLF2, ANKRD13D, SLC25A28, ARHGEF1, ARRDC2, LRCH4, RASAL3, GRAMD1A,
PRKD2, ARHGAP4, TUBGCP6, MRTFA, TMEM259, PACS1, SIPA1, IQSEC1, PBXIP1, SHFL, CLASRP, FLOT1, USF2, MYO9B, TAFAZZIN, SNRNP70, ACAP1, NXF1, NLRP1, RASSF1, ARHGAP45, ABHD17A, RNF31, RARA, RAB24,
AGER, STAT5B, HEXD, STAT5A, UBXN6, HCLS1, TMC6, PCED1A, MOB3A, RASGRP2, CSK, ZNF276, CARMIL2, PLEKHO2, KMT2B, NFKB2, PIK3IP1, SGSM2, FAM89B, CIC, MXD4, DEF6, SEMA4D, VSIR, APBB3,
CLCN7, PPM1M, RNF44, ABCA7, MICAL1, MAL, EVL, JAK3, TAF1C, CCDC88B, YPEL3, DGKZ, KDM2A, TINF2, RELB, MAU2, CDIPT, RASA3, SYNGAP1, SUN2, CORO7, RGS2, INPPL1, LMF2, NISCH,
ULK1, SEPTIN6, SIN3B, CCM2, DBNL, ADGRE5, PLCB2, PREX1, AMPD2, CARD11, EHBP1L1, TBC1D10C, SAP25, RNF166, ITGAL, BTN3A1, ACAP3, SSBP4, ZMIZ2, HSH2D, PIM1, MBD6, PLA2G4B, ZNF862, EGLN2,
FMNL1, GPSM3, CCND3, PPP1R18, RHOT2, P2RY8, PHC2, USP21, ABTB1, IRF3, CLK2, TRBC1, DENND3, CDC42SE1, MAP3K3, KCNAB2, RBM38, PLEKHM2, STK10, SNN, TESK1, AKNA, BTG1, RNPEPL1, TBC1D25,
CXorf65, PARP10, TRBC2, CXCR5, RIN3, BTK, FLOT2, VAV1, ORAI1, CBFA2T3, PHC1, COTL1, TBC1D17, TMC8, MAN2A2, HDAC10, CD37, POFUT2, LZTR1, ATG16L2, PNMA3, PRKCB, MAP3K11, LTB, SF1,
FLYWCH1, PGGHG, PIK3R5, RING1, PIK3CD, PLPPR2, SEPTIN1, SASH3, TAGAP, CBX7, CSNK1G2, LAPTM5, TSC22D3, ETS1, TMEM86B, PTOV1, HLA-E, RELT, RFX1, ADAMTS10, ZNF76, GRK2, ARHGAP30, MAP4K1, RASSF2,
PFDN5, MSL1, AGAP2, RALGDS, ARAP1, IL4R, MOB2, TSPOAP1, DTX3, ARHGDIB, RELA, MLLT6, HLA-A, FNBP1, ATP13A1, CD48, CYBC1, BTN3A3, PPP6R1, PARVG, TBKBP1, CRTC1, RUNX3, R3HDM4, SKIC2,
GDI1, LINGO3, IKZF1, YPEL5, PIP4P1, IL11RA, REXO1, MARCHF9, TGFB1, YJU2B, ZFP36L1, SLC15A3, TRAC, CD6, RP11-206L10.2, CD53, SH2B2, CORO1A, ZYX, OGFR, MGAT1, LDB1, FCMR, PRKACA, GIGYF1,
PTK2B, ZDHHC18, CD40LG, GIMAP1-GIMAP5, TNFAIP2, ARHGAP9, WDR45, SNRPN, VPS39, LCK, ADAM8, CIRBP, LPAR2, SEPTIN9, PLCH2, RP11-1094M14.8, DOK2, ADAMTSL4, SRF, ARRB2, AP5Z1, ZNF467, NADK, GIMAP7, DUSP22,
SELENOO, CAMTA2, INPP5D, KIF21B, WIPF1, NCF1B, FES, PHF21A, BLK, EVI2B, ITPKB, ZNF671, CHKB-CPT1B, KLRB1, FGD3, PPP6R2, DEF8, IRF5, MAPKAPK2, BCL6, HLA-DOB, IFI16, VPS9D1, PSTPIP1, XKR8
